Organism: Mus musculus
Source: CellMarker 2.0
Tissue: Liver
Condition: normal

Marker genes (3):
- Itgam (integrin alpha M): experiment (PMID 33024107)
- Itgb2 (integrin beta 2): experiment (PMID 33024107)
- Itga2b (integrin alpha 2b): experiment (PMID 33024107)

Cell type: Basophil, Liver
Cell Ontology: CL:0000767
Papers: Predicting cell-to-cell communication networks using NATMI. Nature communications 2020 (PMID 33024107)
